Organism: Homo sapiens
Source: Gene Ontology annotations
Aspect: biological process
Evidence codes: IDA direct assay

Genes annotated directly (1):
- CYP2C9 (cytochrome P450 family 2 subfamily C member 9): involved in, IDA PMID:19029318

Further genes annotated to more specific terms (13):
- ASS1 (argininosuccinate synthase 1)
- ASL (argininosuccinate lyase)
- CPS1 (carbamoyl-phosphate synthase 1)
- SIRT5 (sirtuin 5)
- SLC25A15 (solute carrier family 25 member 15)
- NR1H4 (nuclear receptor subfamily 1 group H member 4)
- SLC25A2 (solute carrier family 25 member 2)
- AGMAT (agmatinase (putative))
- NAGS (N-acetylglutamate synthase)
- ARG1 (arginase 1)
- OTC (ornithine transcarbamylase)
- ARG2 (arginase 2)
- FH (fumarate hydratase)

GO term: urea metabolic process
The chemical reactions and pathways involving urea, the water soluble compound O=C-(NH2)2.
Identifier: GO:0019627
Synonyms: urea metabolism
Parent terms: is a small molecule metabolic process; is a nitrogen cycle metabolic process
Child terms with annotated genes: urea cycle (13)
